# 17456722-Table1

Organism: Homo sapiens
Source: Harmonizome dataset GeneSigDB Published Gene Signatures
Set type: PubMedID
Association: gene-PubMedID associations by PubMedID of publication reporting gene signature
Measurement: association by data aggregation

Genes (14):
- EXO1 (exonuclease 1)
- H2AZ1 (H2A.Z variant histone 1)
- NCAPH (non-SMC condensin I complex subunit H)
- CCNB2 (cyclin B2)
- BUB3 (BUB3 mitotic checkpoint protein)
- NUSAP1 (nucleolar and spindle associated protein 1)
- POLA2 (DNA polymerase alpha 2, accessory subunit)
- RNASEH2A (ribonuclease H2 subunit A)
- ERCC6L (ERCC excision repair 6 like DNA helicase)
- CKS1B (CDC28 protein kinase regulatory subunit 1B)
- KLF7 (KLF transcription factor 7)
- CDK1 (cyclin dependent kinase 1)
- MAD2L1 (mitotic arrest deficient 2 like 1)
- TOP2A (DNA topoisomerase II alpha)

Study: PMID:17456722
Link: http://genesigdb.org/genesigdb/signaturedetail.jsp?signatureId=17456722-Table1
